# Brain dopamine-serotonin vesicular transport disease ORPHA:352649

Organism: Homo sapiens
Source: Enrichr library Orphanet Augmented 2021
Set type: genes associated with a disease
Resource: http://www.orphadata.org/

Genes (101):
MPIG6B, GP1BA, RUFY1, CXCR2P1, MPL, EFHC2, DYTN, IL18RAP, C11orf21, IKZF1, BTK, SLFN14, F13A1, MAX, CLEC1B, DOK2, GLYATL1P1, GP9, ITGA2B, JAML, CABP5, SIGLEC6, GAB3, TBXAS1, PF4V1,
SCGB1C2, PGBD4P1, CFP, ATP2A3, TSPAN2, SELP, AQP10, SIGLEC17P, RGS18, HAL, CD52, CD1C, MMRN1, ACRBP, DEFA1, ALOX12, PPBPP2, RRM2P3, FCER1G, BIN2, GCSAML, NCOA4, IQGAP2, TRIM10, PROK2,
MCEMP1, LIPN, GRAP2, S100Z, TUBB1, CST7, NME8, HDC, LGALS12, SUCNR1, SCGB1C1, MS4A3, FAM30C, TRPC2, LY6G6E, PTCRA, CPA3, GATA1, CD244, LY6G6F, FCER1A, TREML2, CLEC4A, SNAP23, AIF1,
KLRF1, GSTA6P, SLC18A2, CLEC12A, HEMGN, P2RX1, PTGS1, MNDA, TAL1, CD36, KCNE3, GGTA1P, NFE2, GP5, GPBAR1, RAB44, GAPT, NAT8B, PF4, PPBP, MPP1, TREML1, PIK3R6, CLC, CLEC10A,
CD300A
